Organism: Homo sapiens
Source: Harmonizome dataset HuGE Navigator Gene-Phenotype Associations
Set type: phenotype
Association: gene-phenotype associations by automated GWAS curation
Measurement: genetic association by text-mining

Genes (22):
- CERS2 (ceramide synthase 2)
- LOX (lysyl oxidase)
- RPS6KA3 (ribosomal protein S6 kinase A3)
- TIAM1 (TIAM Rac1 associated GEF 1)
- SMAD7 (SMAD family member 7)
- LDB2 (LIM domain binding 2)
- LTA (lymphotoxin alpha)
- PIK3CG (phosphatidylinositol-4,5-bisphosphate 3-kinase catalytic subunit gamma)
- LST1 (leukocyte specific transcript 1)
- TP53 (tumor protein p53)
- SS18 (SS18 subunit of BAF chromatin remodeling complex)
- GFUS (GDP-L-fucose synthase)
- WRN (WRN RecQ like helicase)
- TNF (tumor necrosis factor)
- IL6 (interleukin 6)
- ARMS2 (age-related maculopathy susceptibility 2)
- NCR3 (natural cytotoxicity triggering receptor 3)
- CFH (complement factor H)
- TNFRSF1B (TNF receptor superfamily member 1B)
- COL2A1 (collagen type II alpha 1 chain)
- IFNG (interferon gamma)
- TGFB1 (transforming growth factor beta 1)

Gene list: Retinal Detachment
OMIM mapping confirmed by DO. [SN]. (Human Disease Ontology, DOID_5327)
